# Pou6f1 (POU domain, class 6, transcription factor 1)

Organism: Mus musculus
Source: DoRothEA, low-confidence levels D and E
Confidence scale: A (highest, curated) to E (lowest, predicted from motifs or co-expression)

Confidence E, positive mode of regulation (975):
2900092C05Rik, 4933405L10Rik, 4933427D14Rik, Aagab, Abca9, Abcc4, Abtb1, Acbd4, Acd, Aco2, Adam11, Adam33, Adamts10, Adarb1, Adcy2, Adcy4, Add1, Adgrf5, Adh1, Agap3, Agbl3, Aifm1, Akap8l, Akt2, Amt,
Anapc16, Anapc2, Angptl6, Ankdd1a, Ankk1, Ankle2, Ankmy1, Ankrd10, Ankrd13d, Ankrd23, Ankrd34a, Ankrd6, Anks3, Ankzf1, Ap2a2, Ap3b1, Apbb1, Aph1b, Aph1c, Api5, Arap3, Arf6, Arglu1, Arhgap17, Arhgap33,
Arhgap44, Arhgef1, Arhgef17, Arhgef25, Arhgef40, Arhgef6, Arid5a, Armc3, Armcx4, Arpp21, Arvcf, Asic3, Asprv1, Asxl1, Atf6b, Atf7ip2, Atn1, Atosa, Atp11c, Atp12a, Atp1b2, Atp5f1b, Atp5mc3, Atp5pb, Atp6v1a,
Atp6v1d, Atxn3, AW554918, Azi2, B4galnt1, Baz1a, Bbs4, Bbs5, Bcl6, Begain, Bend5, Bfar, Bicral, Bpnt1, Brf1, Brsk1, Brwd3, C1galt1, C1qbp, C1qtnf4, Ca11, Cacnb1, Cadm2, Calr, Camkk2,
Capn6, Caprin2, Carns1, Casc3, Cbx7, Ccdc116, Ccdc149, Ccdc17, Ccdc174, Ccdc180, Ccdc47, Ccdc92, Cchcr1, Ccnb1ip1, Ccnd2, Ccnh, Ccnl2, Ccr10, Ccs, Cct5, Cd14, Cd320, Cdan1, Cdc42, Cdc7,
Cdhr4, Cdk11b, Cdk13, Cdk9, Cds1, Ceacam19, Cenpt, Cep131, Cep164, Cep95, Cers5, Cfap410, Cfap58, Cfap91, Cflar, Chic1, Chp1, Chrd, Cic, Ciz1, Clasrp, Clec7a, Clk3, Clpb, Cltc,
Cmtr1, Cmya5, Cnih3, Cnrip1, Cntn1, Cog1, Col16a1, Col6a1, Col6a2, Colq, Comp, Copb2, Copg1, Coq10a, Coro2b, Cox10, Cox7b, Cped1, Cpne1, Crocc, Crtap, Crtc1, Crtc2, Cry2, Csad,
Csnk1e, Csnk2b, Cstf2t, Ctc1, Ctdsp1, Ctsf, Cuedc1, Cxxc1, Cygb, Cyp2e1, Cyp51, Cys1, Cyth3, Czib, D630003M21Rik, Dbi, Dcaf8, Dclk2, Dcun1d2, Dcun1d4, Ddost, Ddx51, Dedd, Defb18, Dennd2a,
Dennd3, Dennd6b, Dhcr24, Dhps, Dhx15, Dicer1, Dip2c, Dipk1b, Dkk3, Dlat, Dld, Dmpk, Dnajc18, Dnhd1, Dnm1, Dock6, Donson, Dph1, Dph7, Dpp3, Dpp7, Dpt, Dpy19l2, Drc5, Drd4,
Dscaml1, Dst, Dtx3, Dvl1, Dvl2, Dvl3, Dxo, Dzip1, Dzip1l, Ebf4, Edem2, Efcc1, Efemp2, Efs, Egfl8, Eid2b, Eif4enif1, Elac2, Eml4, Endov, Engase, Eno1, Eno1b, Eno2, Ercc3,
Evl, Exosc10, Ezh1, Fads3, Fahd2a, Fam110b, Fam120b, Fam131a, Fam184a, Fam193a, Fam193b, Fam216a, Fam219a, Fam228b, Fam229a, Fam240a, Fbrsl1, Fbxl2, Fbxo17, Fbxo31, Fbxo7, Fbxw4, Fcer1a, Fdft1, Fh1,
Fign, Fitm2, Fkbp6, Fkbp8, Flt3l, Flywch1, Fnbp1, Fnbp4, Fndc5, Fxyd1, Fxyd7, Fyb1, Fzr1, Gabbr1, Gas6, Gatad1, Gatad2b, Gdi1, Gdpd3, Gdpd5, Gfi1, Ggt7, Ghdc, Ghitm, Gigyf1,
Git1, Gjb6, Gnb3, Gnb5, Gng7, Gnl1, Gnrh1, Gon4l, Gpr162, Gpr173, Gpr52, Gprasp1, Gps2, Gpsm1, Gramd1a, Grcc10, Grik1, Grik2, Grk2, Grk5, Gskip, Gsr, Gstm7, Gtf2ird2, Gusb,
Habp4, Haus5, Haus7, Hccs, Hdac5, Hdac7, Hgsnat, Hinfp, Hint3, Hipk4, Hmgcr, Hmgcs1, Hpx, Hrc, Hrh2, Hsd17b14, Hsd17b3, Hsd17b4, Hsf1, Hsf4, Hspa12a, Hspa4, Hspa9, Hspb2, Hyi,
Hyou1, Ica1l, Idh1, Ids, Idua, Iffo1, Ifi44, Ift122, Ift140, Ift172, Il11ra1, Il11ra2, Ilf2, Ilkap, Immt, Inafm1, Inca1, Inf2, Ing5, Inpp5b, Inppl1, Ints11, Ints6, Iqsec1, Irf3,
Irx4, Iscu, Isyna1, Itih4, Jakmip3, Kansl3, Kat14, Kat8, Kcna3, Kcnmb4, Kcnq4, Kctd13, Kctd7, Kdelr2, Kif7, Kiz, Klb, Klc1, Klhdc1, Klhl22, Krabd3, Krt23, L3mbtl1, Lama5, Lamb2,
Larp6, Las1l, Lcat, Ldb1, Lekr1, Lemd2, Leng8, Leo1, Lgi4, Lhfp, Lims2, Lipi, Lmbr1l, Lmf1, Lmf2, Lrch3, Lrif1, Lrp2bp, Lrrc37a, Lrrc75b, Lrsam1, Ltbp3, Ltbp4, Luc7l, Luc7l3,
Lyrm9, Lzts2, Lzts3, Macrod1, Macrod2, Maf1, Mafk, Man2a2, Map1lc3a, Map3k10, Map3k12, Map3k3, Map4k2, Mapk11, Mapk12, Mapk8ip3, Marchf11, Marchf9, Mars2, Mast2, Mau2, Mcrip1, Mdc1, Mdh2, Me3,
Mecp2, Med22, Mef2b, Meiob, Mettl22, Mfsd12, Mib2, Micu3, Mllt1, Mllt6, Mms19, Mob2, Mov10, Mpdu1, Mpv17l, Mpz, Mrnip, Mroh8, Mrpl15, Mrpl19, Mrpl3, Mrps28, Mrps35, Msantd2, Mta1,
Mtch2, Mterf2, Mthfd2l, Mus81, Mutyh, Mxra8, Myef2, Myh7b, Myo15b, N4bp2l1, Naa20, Naaladl1, Nacad, Nbl1, Ndufb3, Ndufb6, Ndufs1, Neil1, Nenf, Nfatc4, Nfkbil1, Nisch, Nlgn2, Nlgn3, Nln,
Nlrp1a, Nlrp1b, Nme1, Nop10, Nop53, Nova1, Npepl1, Nphp3, Npr2, Nr2c1, Nrbp2, Nrf1, Nrn1, Nsdhl, Nsf, Nsmce4a, Nt5c3b, Ntn5, Numbl, Nxph1, Nxph3, Obsl1, Ogdh, Ogfr, Or4l1,
Or4l15, Or5b12, Or5b12b, Or5k1, Or5k1b, Or7c70, Ormdl2, Osbpl1a, Osbpl5, Osgep, Otud5, Ovgp1, P3h3, P4hb, P4htm, Pacs1, Pacs2, Pagr1a, Pagr1b, Paics, Pak6, Palld, Palm, Parp16, Parp6,
Pbx4, Pbxip1, Pcbp4, Pccb, Pcdhb18, Pced1a, Pced1b, Pcgf3, Pcif1, Pcnx2, Pde8a, Pde9a, Pdha1, Pdia3, Pdia6, Pear1, Peli2, Peli3, Pfdn4, Pfdn5, Pgam1, Pgbd1, Phactr2, Phb1, Phf1,
Phf19, Phf2, Phf21a, Phldb1, Phldb3, Pias3, Piwil2, Piwil4, Pjvk, Pkd1, Pkhd1, Pkn1, Pknox2, Plcg1, Pld2, Plekhb2, Plekhh2, Plin3, Plppr2, Plxnc1, Pml, Pnpla7, Pofut2, Pogz, Pola2,
Polm, Polr2f, Pomt1, Popdc2, Porcn, Ppfibp2, Ppib, Ppif, Ppm1m, Ppp1r12a, Ppp1r12c, Ppp1r3f, Ppp1r8, Pram1, Prcd, Prdx1, Prdx3, Prelid3a, Prep, Prkd2, Prkrip1, Prmt6, Prpf3, Prr14, Prr16,
Prrt1, Prrt2, Prss45, Prss53, Psma5, Psmd1, Psmd14, Psme3, Ptch2, Ptgs1, Pth2r, Ptprs, Ptx4, Pxn, Qprt, Rab10, Rab11fip3, Rab34, Rabep2, Rad23b, Radil, Raf1, Ranbp9, Rarres2, Rasa3,
Rasa4, Rasgrp2, Rbfox1, Rbfox3, Rbm47, Rbm5, Rbms2, Rbms3, Rbpms, Rdh1, Rdh16, Rdh16f1, Rdh16f2, Rdh19, Rdh7, Rdh9, Rec8, Rem1, Retnla, Retnlb, Retnlg, Rex2, Rfng, Rgs11, Rgs12,
Rgs22, Rhbdf1, Rhoq, Rhot2, Ric3, Rims2, Ring1, Ripor1, Rln1, Rnaseh2c, Rnf111, Rnf13, Rnf146, Rnf166, Rnf215, Rnf216, Rngtt, Robo3, Rpn1, Rpn2, Rragb, Rtn1, Rubcn, Rusc2, Rxrb,
Ryr2, S100a13, S100pbp, Safb2, Sarm1, Sarnp, Saxo4, Scaf4, Scarf2, Scmh1, Scn7a, Sdhb, Sdhc, Sdr39u1, Sdr9c7, Sec23b, Sec31b, Sema4c, Sema6c, Senp1, Sephs2, Septin1, Septin10, Serbp1, Serpina1a,
Serpina1b, Serpina1c, Serpina1d, Serpina1e, Setdb2, Sf1, Sf3a2, Sfi1, Sfswap, Sgf29, Sgpp2, Sgsm2, Sh3glb2, Shank3, Shf, Shfl, Sidt2, Siglecg, Sin3b, Sirt3, Slc12a4, Slc1a7, Slc22a17, Slc23a2, Slc25a27,
Slc25a28, Slc25a42, Slc25a5, Slc26a10, Slc26a11, Slc26a3, Slc31a1, Slc35f1, Slc39a13, Slc4a5, Slc5a12, Slc5a7, Slc6a16, Slco1a1, Slco1a4, Slco1a5, Slco1a6, Slco1b2, Slu7, Smarcd3, Smpd4, Snrnp70, Snrpn, Snta1, Sorbs3,
Sostdc1, Sox8, Spaca6, Spata20, Spata6, Speg, Spg7, Sppl2b, Sptbn4, Srgap2, Srprb, Srsf5, Ssbp4, Ssh3, St3gal3, St6galnac6, Stard3, Stat5b, Stimate, Stk11, Stkld1, Stx1b, Sult3a1, Sult3a2, Sult5a1,
Sun1, Sycp2l, Syndig1l, Syngr1, Tars3, Taz, Tbc1d17, Tbc1d2b, Tbkbp1, Tbrg1, Tbx19, Tcea2, Tcf25, Tcf7l1, Tcirg1, Tdrp, Tent4a, Tfap2e, Tfeb, Tgfb1i1, Tgm5, Thap3, Thap7, Thpo, Timp2,
Tjap1, Tjp2, Tlcd5, Tle2, Tle5, Tmbim6, Tmc1, Tmed2, Tmed9, Tmem178, Tmem200b, Tmem221, Tmem236, Tmem240, Tmem26, Tmem44, Tmem8b, Tmem91, Tmx4, Tnfrsf14, Tnfsf12, Tnk2, Tnnc2, Tnni3k, Tnrc6c,
Tns2, Tpcn1, Tpsg1, Traf1, Traf5, Trex2, Trim3, Trim39, Trim75, Triobp, Trip10, Trpc1, Tshz3, Tspan4, Tspoap1, Tspyl2, Ttc21a, Ttc32, Ttll3, Ttyh2, Tub, Tuba1b, Tuba1c, Tubb4b, Tubg2,
Tvp23a, Txn1, Txndc17, Txnrd2, Tyk2, Uaca, Uba7, Ubap1, Ubap1l, Ube2d3, Ubxn1, Uck1, Uckl1, Ulk1, Unk, Upb1, Uqcrc2, Uqcrfs1, Urgcp, Usp11, Usp20, Vamp2, Vamp4, Vat1, Vdac1,
Vegfb, Vipr2, Vps4a, Vwce, Wbp1, Wdhd1, Wdr45, Wdr91, Wtip, Xab2, Xrcc3, Yipf4, Yju2b, Ypel3, Ywhab, Ywhae, Zbtb46, Zc3h12b, Zc3h6, Zcchc12, Zcchc14, Zcchc18, Zcwpw1, Zdhhc1, Zdhhc5,
Zfand2b, Zfp2, Zfp251, Zfp266, Zfp28, Zfp316, Zfp358, Zfp362, Zfp383, Zfp523, Zfp534, Zfp541, Zfp553, Zfp566, Zfp760, Zfp820, Zfp853, Zfp9, Zfp942, Zfp943, Zfp944, Zfp945, Zfp946, Zfp947, Zfp978,
Zfp979, Zfp980, Zfp981, Zfp984, Zfp985, Zfp986, Zfp987, Zfp988, Zfp989, Zfp990, Zfp991, Zfp992, Zfp993, Zfp994, Zfp995, Zfta, Zkscan14, Zkscan16, Zkscan17, Zmat1, Zmiz2, Zmynd8, Zpld1, Zrsr2-ps1, Zscan18
